# Schizencephaly

Organism: Homo sapiens
Source: Enrichr library Rare Diseases AutoRIF ARCHS4 Predictions
Set type: genes associated with a disease
Resource: https://amp.pharm.mssm.edu/geneshot/

Genes (200):
ADCY1, ADGRB2, ADGRL1, AGAP1, ANK2, AP2B1, APBA1, APBA2, APBB1, APC2, APLP1, APP, ARHGAP21, ARHGAP33, ARHGAP35, ARNT2, ASPNAT, ATCAY, ATN1, ATP1A3, ATP1B2, ATP6V0A1, ATP9A, B3GAT1, B4GALNT4,
B4GAT1, BRSK1, BRSK2, BSN, C14orf132, CACNG7, CADM3, CADM4, CDC42BPB, CELF3, CELSR2, CEND1, CERS1, CLASP2, CLIP2, CLIP3, CLSTN3, CORO2B, CRMP1, CTIF, CTNNA2, CTNND2, DAB2IP, DBN1, DCHS1,
DCLK1, DCLK2, DCTN1, DIRAS1, DLG4, DNAJC6, DNM1, DOCK3, DPYSL3, DPYSL4, DPYSL5, DTNA, DYNC1H1, DYNC1LI2, DYNLL2, ELAVL3, ENC1, ENO2, EPB41L1, FAM131B, FAM168A, FAM171A1, FAM171A2, FAM219A, FEZ1,
FXYD6, GABBR1, GALNT17, GAP43, GDI1, GNAO1, GNB1, GPRC5B, INA, JPH4, KALRN, KCNQ2, KIF1A, KIF1B, KIF3C, KIF5A, KIF5C, KLC1, L1CAM, LLGL1, LMTK3, LRRC4B, MAGED4B, MAP1A, MAP1B,
MAP2, MAP4, MAPK8IP1, MAPK8IP2, MAPRE3, MAPT, MARCKSL1, MAST1, MCF2L, MEGF8, MTCL2, MTSS2, MYH10, NACAD, NAPB, NCAM1, NCDN, NCS1, NDFIP1, NDRG4, NFASC, NGRN, NLGN2, NLGN3, NMNAT2,
NRCAM, NRXN2, NSG2, NYAP1, OLFM1, OLFM2, PAFAH1B1, PALM, PCBP4, PCDHGC3, PDZD4, PIANP, PNMA1, PNMA2, PNMA8A, PODXL2, POU3F3, PPFIA3, PRR36, PRRC2B, PRRT2, PTPN5, PTPRS, RAB3A, RAB6B,
RBFOX2, REEP2, RIMS3, RP3-403A15.5, RP5-1187M17.10, RTN1, RTN3, RTN4, RUFY3, RUSC2, SCAMP5, SCD5, SCRN1, SEPTIN3, SEZ6L2, SHC3, SLC22A17, SLC8A2, SNAP91, SPTAN1, SRCIN1, SREBF2, STMN3, STMN4, STX1B,
STXBP1, SULT4A1, SV2A, SYP, SYT1, SYT11, TAFA5, TAGLN3, TCAF1, THRA, TMEM151B, TMEM59L, TMOD2, TNPO2, TSPAN7, TUBA1A, TUBB2A, TUBB2B, TUBB3, UCHL1, UNC13A, USP22, WASF3, YWHAG, ZIC1
